# Integrins (ITG)

Organism: Homo sapiens
Source: HGNC gene groups

Protein of the integrin family of cell surface heterodimeric receptors that mediates dynamic cell-to-cell as well as cell-to-matrix adhesion. Integrins function as mechanochemical sensors and transducers able to change rapidly and reversibly their adhesive functions by modulating their ligand-binding affinity. Each subunit has a large N-terminal extracellular domain followed by a transmembrane domain and a short C-terminal cytoplasmic region. Some subclasses of integrins share a common beta chain while having different alpha chains.

Integrin beta subunits (ITGB) (9):
ITGB1, ITGB2, ITGB3, ITGB4, ITGB5, ITGB6, ITGB7, ITGB8, ITGBL1

Integrin alpha subunits (ITGA) (18):
- ITGA5 (integrin subunit alpha 5)
- ITGA2 (integrin subunit alpha 2)
- ITGA6 (integrin subunit alpha 6)
- ITGAM (integrin subunit alpha M)
- ITGAD (integrin subunit alpha D)
- ITGA9 (integrin subunit alpha 9)
- ITGAV (integrin subunit alpha V)
- ITGA8 (integrin subunit alpha 8)
- ITGAE (integrin subunit alpha E)
- ITGAX (integrin subunit alpha X)
- ITGA7 (integrin subunit alpha 7)
- ITGA11 (integrin subunit alpha 11)
- ITGA1 (integrin subunit alpha 1)
- ITGAL (integrin subunit alpha L)
- ITGA10 (integrin subunit alpha 10)
- ITGA4 (integrin subunit alpha 4)
- ITGA3 (integrin subunit alpha 3)
- ITGA2B (integrin subunit alpha 2b)

Identifier: HGNC group 597
Child terms with annotated genes: Integrin beta subunits (ITGB) (9); Integrin alpha subunits (ITGA) (18)
